Structure: afferent arteriole of mature renal corpuscle
Species: Mus musculus
Database: Alliance of Genome Resources curated wild-type expression
Identifier: EMAPA:28266
Parent terms: part of mature renal corpuscle; part of renal vasculature; part of renal venous system; part of renal small blood vessel
Child terms with annotated genes: part of afferent arteriole forming the juxtaglomerular complex (5); rest of afferent arteriole (5)
Aspect: anatomical structure

Genes expressed here (11):
- Ptp4a3 (protein tyrosine phosphatase 4a3): (TS26, RNA in situ)
- Igfbp5 (insulin-like growth factor binding protein 5): (TS26, RNA in situ) PMID:16498405
- Depp1 (DEPP1 autophagy regulator): (TS26, RNA in situ)
- Myh11 (myosin, heavy polypeptide 11, smooth muscle): (TS28, RNA in situ)
- Actc1 (actin, alpha, cardiac muscle 1): (TS28, RNA in situ)
- Akr1b7 (aldo-keto reductase family 1, member B7): (TS26, RNA in situ) PMID:16498405; (TS26, RNA in situ)
- Crim1 (cysteine rich transmembrane BMP regulator 1): (TS28, knock-in reporter) PMID:17106887
- Ren1 (renin 1 structural): (TS28, RNA in situ); (TS26, RNA in situ); 1 more
- Lmo7 (LIM domain only 7): (TS26, RNA in situ) PMID:16498405
- Pkd1 (polycystin 1, transient receptor potential channel interacting): (TS28, knock-in reporter) PMID:11593033
- Efnb2 (ephrin B2): (TS28, knock-in reporter) PMID:11729236
